# adhesion of symbiont to host

Organism: Candida albicans SC5314
Source: Gene Ontology annotations
Aspect: biological process
Evidence codes: IDA direct assay; IGI genetic interaction; IMP mutant phenotype

The attachment of a symbiont to its host via either adhesion molecules, general stickiness, or other mechanisms. The host is defined as the larger of the organisms involved in a symbiotic interaction.

Genes annotated directly (44):
- ALS2 (Als2p): acts upstream of or within, IMP PMID:15870470
- ALS1 (adhesin factor ALS1): acts upstream of or within, IMP PMID:15042589
- SAP4 (Sap4p): acts upstream of or within, IGI with CGD:CAL0001377, CGD:CAL0006162, CGD:CAL0006261 PMID:9485603
- SAP6 (aspartyl protease SAP6): acts upstream of or within, IGI with CGD:CAL0001377, CGD:CAL0006162, CGD:CAL0006261 PMID:9485603
- BGL2 (glucan 1,3-beta-glucosidase): acts upstream of or within, IDA PMID:16010847
- SAP5 (Sap5p): acts upstream of or within, IGI with CGD:CAL0006261, CGD:CAL0001377, CGD:CAL0006162 PMID:9485603
- ALS4 (Als4p): acts upstream of or within, IMP PMID:15870470
- PDE1 (3',5'-cyclic-nucleotide phosphodiesterase PDE1): acts upstream of or within, IGI with CGD:CAL0006104 PMID:17614954
- ALS3 (adhesin ALS3): acts upstream of or within, IMP PMID:19291169; IMP PMID:19427882; IMP PMID:15758214; IMP PMID:17311474; 1 more
- RFX2 (Rfx2p): acts upstream of or within, IMP PMID:19252121
- SAP3 (aspartyl protease SAP3): acts upstream of or within, IMP PMID:9485603
- HIS4 (trifunctional histidinol dehydrogenase/phosphoribosyl-AMP cyclohydrolase/phosphoribosyl-ATP diphosphatase): acts upstream of or within, IMP PMID:9673013
- AAF1 (C2H2-type transcription factor AAF1): acts upstream of or within, IGI PMID:9573092; IGI with SGD:S000001458, SGD:S000000911 PMID:16321041
- SAP9 (aspartyl protease): acts upstream of or within, IGI with CGD:CAL0002041 PMID:16269404; IMP PMID:16269404
- ALS5 (Als5p): acts upstream of or within, IDA PMID:10531265
- BIG1 (Big1p): acts upstream of or within, IMP PMID:16552067
- SIR2 (Sir2p): acts upstream of or within, IMP PMID:38682948
- PRA1 (Pra1p): acts upstream of or within, IDA PMID:17277107; IMP PMID:17277107
- GPM1 (phosphoglycerate mutase): acts upstream of or within, IDA PMID:37316743
- EAP1 (adhesin EAP1): acts upstream of or within, IGI with SGD:S000001458, SGD:S000000911 PMID:16321041
- ECM33 (Ecm33p): acts upstream of or within, IMP PMID:16400176
- SUN41 (putative glucosidase): acts upstream of or within, IMP PMID:17905924
- EFG1 (KilA-N domain-containing central transcriptional regulator EFG1): acts upstream of or within, IMP PMID:15760450
- HWP1 (adhesin factor HWP1): acts upstream of or within, IMP PMID:10066176; IMP PMID:15262971
- PHR1 (Phr1p): acts upstream of or within, IMP PMID:20430812
- IRS4 (Irs4p): acts upstream of or within, IMP PMID:16151204
- PGA1 (Pga1p): acts upstream of or within, IMP PMID:20406396
- MSB1 (Msb1p): acts upstream of or within, IGI with SGD:S000000911, SGD:S000001458 PMID:16321041
- HXK1 (hexokinase 1): acts upstream of or within, IGI with CGD:CAL0005371, CGD:CAL0005372, CGD:CAL0005368 PMID:11705974; IDA PMID:17139615
- UTR2 (Utr2p): acts upstream of or within, IMP PMID:15042589
- WOR1 (transcription factor WOR1): acts upstream of or within, IGI with SGD:S000001458, SGD:S000000911 PMID:16321041
- CDC10 (septin): acts upstream of or within, IMP PMID:16858141
- TDH3 (glyceraldehyde-3-phosphate dehydrogenase (phosphorylating)): acts upstream of or within, IMP PMID:9573088; IDA PMID:38256088
- SAP1 (aspartyl protease SAP1): acts upstream of or within, IMP PMID:9485603
- SAP2 (Sap2p): acts upstream of or within, IMP PMID:9485603
- PEP7 (Pep7p): acts upstream of or within, IMP PMID:17005990
- SWI1 (Swi1p): acts upstream of or within, IGI with SGD:S000001458, SGD:S000000911 PMID:16321041
- YWP1 (Ywp1p): acts upstream of or within, IDA PMID:15870471; IMP PMID:15870471
- PDE2 (3',5'-cyclic-nucleotide phosphodiesterase): acts upstream of or within, IMP PMID:17614954
- CAALFM_C301260CA (uncharacterized protein): acts upstream of or within, IMP PMID:29726301
- TEC1 (transcription factor TEC1): acts upstream of or within, IGI with SGD:S000001458, SGD:S000000911 PMID:16321041
- SAP10 (aspartyl protease SAP10): acts upstream of or within, IGI with CGD:CAL0000212 PMID:16269404; IMP PMID:16269404
- HWP2 (Hwp2p): acts upstream of or within, IMP PMID:20869222
- URA3 (orotidine-5'-phosphate decarboxylase): acts upstream of or within, IMP PMID:11731143

Further genes annotated to more specific terms (10):
ROT2, XOG1, SNF5, HYR1, CWH41, ACE2, BCR1, ADH1, ENG1, SMI1

Identifier: GO:0044406
Synonyms: adhesion to other organism involved in symbiotic interaction
Parent terms: is a biological process involved in interaction with host
Child terms with annotated genes: single-species biofilm formation in or on host organism (12); adhesion of symbiont to host cell (4)
